Proteins Involved in Osteopetrosis
Homo sapiens, Enrichr library Elsevier Pathway Collection

Set type: genes taking part in a curated pathway
Resource: http://www.transgene.ru/disease-pathways/

Genes (40):
- ACP5 (acid phosphatase 5, tartrate resistant)
- APC (APC regulator of Wnt signaling pathway)
- ATP6V0A1 (ATPase H+ transporting V0 subunit a1)
- ATP6V0D2 (ATPase H+ transporting V0 subunit d2)
- CA2 (carbonic anhydrase 2)
- CDC42 (cell division cycle 42)
- CLCN7 (Cl-/H+ antiporter 7)
- CSF1 (colony stimulating factor 1)
- CTNNB1 (catenin beta 1)
- CTSK (cathepsin K)
- DCSTAMP (dendrocyte expressed seven transmembrane protein)
- FCER1G (Fc epsilon receptor Ig)
- FOS (Fos proto-oncogene, AP-1 transcription factor subunit)
- GAB2 (GRB2 associated binding protein 2)
- IKBKG (inhibitor of nuclear factor kappa B kinase regulatory subunit gamma)
- ITGB3 (integrin subunit beta 3)
- JUN (Jun proto-oncogene, AP-1 transcription factor subunit)
- MITF (melanocyte inducing transcription factor)
- NFATC1 (nuclear factor of activated T cells 1)
- NFKB1 (nuclear factor kappa B subunit 1)
- OSTM1 (osteoclastogenesis associated transmembrane protein 1)
- PDCD1 (programmed cell death 1)
- PPARG (peroxisome proliferator activated receptor gamma)
- PTK2B (protein tyrosine kinase 2 beta)
- RAC1 (Rac family small GTPase 1)
- RAC2 (Rac family small GTPase 2)
- RGS10 (regulator of G protein signaling 10)
- RUNX2 (RUNX family transcription factor 2)
- SIGLEC15 (sialic acid binding Ig like lectin 15)
- SLC4A2 (solute carrier family 4 member 2)
- SNX10 (sorting nexin 10)
- SPI1 (Spi-1 proto-oncogene)
- SRC (SRC proto-oncogene, non-receptor tyrosine kinase)
- TCIRG1 (T cell immune regulator 1, ATPase H+ transporting V0 subunit a3)
- TFE3 (transcription factor binding to IGHM enhancer 3)
- TNFRSF11A (TNF receptor superfamily member 11a)
- TNFRSF11B (TNF receptor superfamily member 11b)
- TNFSF11 (TNF superfamily member 11)
- TRAF6 (TNF receptor associated factor 6)
- TYROBP (transmembrane immune signaling adaptor TYROBP)
